Organism: Homo sapiens
Source: Probes & Drugs

Targets (38):
- AKT1 (AKT serine/threonine kinase 1): biochemical pActivity 5.7; cellular pActivity 5.58
- AKT2 (AKT serine/threonine kinase 2): biochemical pActivity 6.23
- AKT3 (AKT serine/threonine kinase 3): biochemical pActivity 6.44
- ALDH1A1 (aldehyde dehydrogenase 1 family member A1): biochemical pActivity 4.65
- CAMKK2 (calcium/calmodulin dependent protein kinase kinase 2): biochemical pActivity 4.53
- CSNK1A1 (casein kinase 1 alpha 1): biochemical pActivity 4.42
- CSNK1D (casein kinase 1 delta): biochemical pActivity 4.42
- CSNK1E (casein kinase 1 epsilon): biochemical pActivity 4.42
- CSNK1G1 (casein kinase 1 gamma 1): biochemical pActivity 4.42
- CSNK1G2 (casein kinase 1 gamma 2): biochemical pActivity 4.42
- EIF2AK2 (eukaryotic translation initiation factor 2 alpha kinase 2): inhibitor
- FTL (ferritin light chain): biochemical pActivity 4.72
- GMNN (geminin DNA replication inhibitor): biochemical pActivity 4.5
- GSK3B (glycogen synthase kinase 3 beta): cellular pActivity 4.82
- LMNA (lamin A/C): biochemical pActivity 4.7
- MAPK1 (mitogen-activated protein kinase 1): biochemical pActivity 4.5
- MAPT (microtubule associated protein tau): biochemical pActivity 6.95
- MYLK (myosin light chain kinase): biochemical pActivity 4.55
- PMP22 (peripheral myelin protein 22): biochemical pActivity 4.32
- PRKACA (protein kinase cAMP-activated catalytic subunit alpha): biochemical pActivity 6.32
- PRKACB (protein kinase cAMP-activated catalytic subunit beta): biochemical pActivity 6.32
- PRKACG (protein kinase cAMP-activated catalytic subunit gamma): biochemical pActivity 6.53; cellular pActivity 5.11
- PRKAR2A (protein kinase cAMP-dependent type II regulatory subunit alpha): biochemical pActivity 6.32
- PRKAR2B (protein kinase cAMP-dependent type II regulatory subunit beta): biochemical pActivity 6.32
- PRKCA (protein kinase C alpha): biochemical pActivity 4.5
- PRKCB (protein kinase C beta): biochemical pActivity 4.5
- PRKCD (protein kinase C delta): biochemical pActivity 4.5
- PRKCE (protein kinase C epsilon): biochemical pActivity 4.5
- PRKCG (protein kinase C gamma): biochemical pActivity 4.5
- PRKCH (protein kinase C eta): biochemical pActivity 4.5
- PRKCI (protein kinase C iota): biochemical pActivity 4.5
- PRKCQ (protein kinase C theta): biochemical pActivity 4.5
- PRKCZ (protein kinase C zeta): biochemical pActivity 4.5
- PRKD1 (protein kinase D1): biochemical pActivity 4.5
- PRKD3 (protein kinase D3): biochemical pActivity 4.5
- ROCK2 (Rho associated coiled-coil containing protein kinase 2): biochemical pActivity 7.04; cellular pActivity 6.57
- RPS6KA5 (ribosomal protein S6 kinase A5): cellular pActivity 6.92
- RPS6KB1 (ribosomal protein S6 kinase B1): biochemical pActivity 7.1

Compound: H-89
